Organism: Homo sapiens
Source: Harmonizome dataset GO Biological Process Annotations 2023
Set type: biological process
Association: gene-biological process associations from curated gene annotations
Measurement: association by literature curation

Genes (27):
AGO1, AGO2, AGO3, AGO4, AJUBA, CNOT1, CNOT6, CNOT7, CNOT8, DDX6, EIF4E2, EIF4ENIF1, EIF4G1, EIF6, LIMD1, MOV10, NCBP1, NCBP2, RAN, RBM4, TNRC6A, TNRC6B, TNRC6C, TRIM71, WTIP,
XPO5, ZFP36

Gene set: miRNA-mediated gene silencing
Downregulation of gene expression through the action of microRNAs (miRNAs), endogenous 21-24 nucleotide small RNAs processed from stem-loop RNA precursors (pre-miRNAs). Once incorporated into a RNA-induced silencing complex (RISC), miRNAs can downregulate gene expression by either of two posttranscriptional mechanisms: mRNA cleavage or translational repression. (Gene Ontology, GO_0035195)
Link: http://amigo.geneontology.org/amigo/term/GO_0035195
